dimeric g-protein coupled receptor signaling pathway
Homo sapiens, Harmonizome dataset GO Biological Process Annotations

A series of molecular signals initiated by an extracellular signal combining with a dimeric receptor on the surface of the target cell, and proceeding with the activated receptor promoting the exchange of GDP for GTP on the alpha-subunit of an associated heterotrimeric G-protein complex. Heterodimeric and homodimeric GPCRs may have different functional properties from those of the respective monomers. (Gene Ontology, GO_0038042)

Link: http://amigo.geneontology.org/amigo/term/GO:0038042
Set type: biological process
Association: gene-biological process associations from curated gene annotations
Measurement: association by literature curation

Genes (1):
- GRM1 (glutamate metabotropic receptor 1)
